NONHSAG044905
Homo sapiens, miEAA, NPInter mature

microRNAs (31):
hsa-miR-10a-3p hsa-miR-10b-3p hsa-miR-1197 hsa-miR-1271-3p hsa-miR-129-5p hsa-miR-130a-3p hsa-miR-130b-3p hsa-miR-138-2-3p hsa-miR-140-3p hsa-miR-143-3p hsa-miR-15b-5p hsa-miR-16-1-3p hsa-miR-182-3p hsa-miR-195-3p hsa-miR-219a-5p hsa-miR-29a-5p hsa-miR-29b-2-5p hsa-miR-302a-3p hsa-miR-302b-3p hsa-miR-302d-3p hsa-miR-3666 hsa-miR-372-3p hsa-miR-373-3p hsa-miR-378c hsa-miR-424-5p
hsa-miR-4782-5p hsa-miR-497-3p hsa-miR-503-3p hsa-miR-520f-3p hsa-miR-542-3p hsa-miR-96-5p
